Malignant fibrous histiocytoma
Homo sapiens, Enrichr library Rare Diseases AutoRIF Gene Lists

Set type: genes associated with a disease
Resource: https://amp.pharm.mssm.edu/geneshot/

Genes (107):
CD44, WT1, PTEN, BCR, PDGFB, EGF, STS, BCL2, CEACAM5, GAN, MFHAS1, PCNA, CD79A, CCL2, ARC, TERT, TGFB1, CRP, EGFR, MDM2, PTGS2, PAM, S100A6, CD74, HIF1A,
MKI67, DDIT3, PGP, KL, ABO, FH, NGF, POR, EDA, PTS, ALK, BAD, MITF, MYOD1, ATF1, STAT3, POLE, MLANA, TES, CDKN2A, KRT5, LPL, CD99, MSC, ACTA2,
CDK4, SRI, BLM, BAX, NF1, MOS, GFAP, SMS, CD1A, MSN, MSH2, KRAS, REN, MAL, PTER, TNF, SRC, PDGFRB, CD68, HMGA2, NMS, C3, CD163, BRAF, ERG,
TP53, MTOR, CD34, CKAP4, MYC, NODAL, WRN, FUS, CASP3, PIK3CA, COL1A1, RB1, EWSR1, CREB1, NAB2, HGF, ANG, HLA-A, CD14, VIM, KIT, EFS, ADM, STAT6, SPARC,
ERBB2, KY, ITCH, CD4, FAP, SOX10, APC
